lamotrigine
Homo sapiens, DSigDB

Evidence: approved drug, ChEMBL activity

Targets (6):
- AQP4 (aquaporin 4)
- CYP1A2 (cytochrome P450 family 1 subfamily A member 2)
- CYP2C9 (cytochrome P450 family 2 subfamily C member 9)
- CYP3A4 (cytochrome P450 family 3 subfamily A member 4)
- CYP2D6 (cytochrome P450 family 2 subfamily D member 6 (gene/pseudogene)): Potency 6309.6 nM; AC50 6309.57 nM
- CYP2C19 (cytochrome P450 family 2 subfamily C member 19)
